regulation of neuron projection development (GO:0010975)
Caenorhabditis elegans, WormEnrichr library Coexpression Predicted GO Biological Process 2018

Set type: genes predicted for the term from their co-expression with genes already linked to it

Genes (200):
aat-3, abch-1, acy-1, aex-3, afd-1, ajm-1, alg-1, apl-1, aptf-1, arl-3, asd-2, ast-1, atf-2, atgp-1, B0198.3, B0205.4, bbs-1, bbs-2, bbs-8, bro-1, bug-1, bus-17, bus-18, C56G2.4, calf-1,
cam-1, ccep-290, cdh-3, cdh-4, ceh-20, ceh-22, ceh-31, ceh-34, ceh-48, ceh-6, ces-1, cfz-2, che-11, che-13, che-2, che-3, clec-78, clhm-1, coh-1, col-121, col-76, cpna-5, crb-1, cwn-1, cwn-2,
daf-10, daf-19, ddr-1, dep-1, dgn-1, dlg-1, dma-1, dpy-17, dsh-1, dyf-1, dyf-18, dyf-2, dys-1, ebax-1, egl-30, egl-38, egl-46, ehn-3, exc-5, exc-7, eya-1, F14B4.1, F26E4.3, F47G4.4, fax-1,
fmi-1, frm-2, ftt-2, gap-2, gei-4, glr-8, grdn-1, hbl-1, hch-1, hlb-1, hlh-13, hlh-6, hmr-1, hst-3.2, ift-139, ift-20, ift-74, ifta-2, ikb-1, inpp-1, jac-1, jbts-14, jkk-1, jmjd-3.1, K07C11.10,
lad-2, ldb-1, let-526, lgc-20, lgc-27, lgc-28, lgl-1, lim-4, lim-7, lin-11, lin-17, lin-59, lpr-6, lrch-1, mab-20, madd-2, magi-1, mapk-15, marc-4, mec-8, mel-11, mig-1, mig-10, mig-15, mig-17,
mig-6, mks-3, mks-5, mksr-1, mksr-2, mps-2, nab-1, nmgp-1, nphp-1, nsy-4, osm-12, osm-5, osm-6, pha-2, pha-4, plx-2, pros-1, ptp-3, R09E10.5, rabr-1, rhgf-2, ric-19, rpm-1, rrc-1, sax-3,
sdn-1, sdpn-1, sfrp-1, sgn-1, shn-1, slo-1, sma-1, smp-1, snf-1, spc-1, sup-37, syd-1, syd-2, syg-1, syg-2, sym-2, T09F5.1, tbx-2, ten-1, tmem-231, toca-1, tol-1, ttx-1, twf-2, twk-11,
uig-1, unc-115, unc-14, unc-3, unc-30, unc-42, unc-44, unc-5, unc-53, unc-6, unc-70, unc-73, unc-83, unc-86, vab-1, vab-3, W03F9.4, xbx-1, Y105E8B.9, Y67D8C.9, zag-1, zfh-2, zfp-1, ZK792.7, zoo-1
